endoribonuclease complex
Sus scrofa, Gene Ontology annotations

A protein complex which is capable of endoribonuclease activity.

Identifier: GO:1902555
Parent terms: is a endonuclease complex
Child terms with annotated genes: ribonuclease MRP complex (11); tRNA-intron endonuclease complex (4); ribonuclease P complex (15); RISC-loading complex (4); Las1 complex (1); rixosome complex (6); ribonuclease III complex (2)
Aspect: cellular component
Evidence codes: IEA electronic annotation

Genes annotated directly: part of, IEA (6):
- HSD17B10 (hydroxysteroid 17-beta dehydrogenase 10)
- TRMT10C (tRNA methyltransferase 10C, mitochondrial RNase P subunit)
- TSNAX (translin associated factor X)
- RPP21 (ribonuclease P/MRP subunit p21)
- TSN (translin)
- ELAC2 (elaC ribonuclease Z 2)

Further genes annotated to more specific terms (32):
MDN1, RPP30, C18orf21, RPP40, POP5, Sus scrofa (pig) Nuclear RNase P (multiple genes), RNase_MRP, TARBP2, TSEN2, NOL9, WDR18, DICER1, RMP64, DHX9, PRORP, DROSHA, Sus scrofa (pig) Nuclear RNase P (ENSSSCG00000021726.3), TSEN34, RPP38, POP4, PELP1, SENP3, LAS1L, CLP1, POP1,
RPP25L, RPP25, DGCR8, TSEN54, PRKRA, Sus scrofa (pig) Nuclear RNase P (ENSSSCG00000020439.2), POP7
